Organism: Bos taurus
Source: Gene Ontology annotations
Aspect: cellular component
Evidence codes: IBA biological aspect of ancestor; IDA direct assay; IEA electronic annotation; ISS sequence or structural similarity

Genes annotated directly (12):
- ARCN1 (archain 1): part of, IDA PMID:8858162; IEA; IBA
- COPA: part of, IDA PMID:8858162; IEA; IBA
- COPB1: part of, IEA; IBA
- COPB2: part of, IDA PMID:8334999; ISS; IBA; IEA
- COPE: part of, IDA PMID:8132710; IBA
- COPG1: part of, IDA PMID:8700856; IEA; IBA
- COPG2: part of, IEA; IBA
- COPZ1: part of, IDA PMID:8276893; IEA; IBA
- COPZ2: part of, IEA
- DIPK2A (divergent protein kinase domain 2A): part of, IBA; IEA
- SCYL1 (SCY1 like pseudokinase 1): part of, IEA
- TMED3 (transmembrane p24 trafficking protein 3): part of, IBA

GO term: COPI vesicle coat
One of two multimeric complexes that forms a membrane vesicle coat. The mammalian COPI subunits are called alpha-, beta-, beta'-, gamma-, delta-, epsilon- and zeta-COP. Vesicles with COPI coats are found associated with Golgi membranes at steady state.
Identifier: GO:0030126
Synonyms: coatomer
Parent terms: is a vesicle coat; part of Golgi apparatus; part of COPI-coated vesicle membrane
